# guanine phosphoribosyltransferase activity

Organism: Sus scrofa
Source: Gene Ontology annotations
Aspect: molecular function
Evidence codes: IEA electronic annotation; ISS sequence or structural similarity

Catalysis of the reaction: GMP + diphosphate = guanine + 5-phospho-alpha-D-ribose 1-diphosphate.

Genes annotated directly (1):
- HPRT1 (hypoxanthine phosphoribosyltransferase 1): enables, ISS; IEA

Identifier: GO:0052657
Parent terms: is a purine phosphoribosyltransferase activity
